Transcription factor: ZNF43 (zinc finger protein 43)
Species: Homo sapiens
Database: ChEA3 tissue library, colon
Content: genes co-expressed with the factor in samples of this tissue

Co-expressed genes (300):
ZNF429, CARF, ZNF708, SUMF1, NUBPL, NMNAT1, HLA-L, C9orf85, SIGLEC11, ZNF546, GDAP2, TSLIG3C, ZNF280D, ATP1A4, AC024560.3, ENPP6, ZNF611, CEP43, FOXP1, ZNF85, ABHD18, LRRC74B, ZNF675, ARHGEF9, RP11-226E21.4,
GOSR1, PPP2R2B, ZNF254, ZNF439, PXMP4, CCDC170, CA5B, MSS51, CTB-134H23.3, ZNF100, ZNF268, ZNF829, PLD5, ZNF329, RRN3P3, SLC30A4, ZNF273, DMAC2L, ZNF814, ZNF681, RP5-1198O20.5, SPATA17, PRDM5, RNASEL, LRRC37A5P,
ZNF333, SULT1B1, DPH6, LRRC28, TTC39B, WTIP, NTNG1, CNNM2, ZC3H6, FBXL20, ZNF420, PDE11A, ZNF470, RIC3, ZNF605, ZFP82, Z97634.3, SYT14, RP11-24B13.2, HTR3B, ZNF737, CFAP68, TMEM266, CCDC144BP, RP3-499B10.3,
CFLAR, SNX15, SCAND2P, HYCC2, DZANK1, NANOG, CXorf38, FBXL17, SIGLEC8, ZNF529, RSPH3, NPAT, TRAPPC5, ANKRD20A11P, ZNF891, XKR4, PHACTR3, ZNF836, ZNF736, APOL4, ZNF677, CFAP107, ZNF774, TRMT9B, AICDA,
RP11-9J18.1, CLEC16A, CHST12, SSBP2, THSD7A, PPM1K, ZNF527, L3MBTL1, LRIG2, LLNLF-187D8.1, ZNF571, RPSAP48, PLEKHA5, DET1, CDKL1, IKBKB, BCDIN3D, CACNA1A, SLFN12L, ZNF549, PDE4DIP, RP11-154D6.2, L3MBTL4, C2orf68, CNIH3,
POC1B, ZNF813, FRRS1L, MAS1, TCF23, SCYL3, SSTR2, MRPL42, PDE6A, SLITRK5, SWSAP1, ZNF726, CYB5R4, ATP8B4, ABCA9, WNT2B, ZNF426, SLC60A2P1, AARD, CLVS1, SRGAP1, TCTN1, ABC7-42404400C24.1, ZNF383, RAB6C-AS1,
SNX29, RBMS3, TET2, PGPEP1, ZNF224, ZNF69, SENP7, ZNF506, P2RX7, NKAP, POU5F2, ZNF397, RP11-2I17.1, WDR93, MRLN, ZNF285, FAM153B, RP11-390M11.1, ACKR2, LRTOMT, VRK3, TOGARAM2, MPV17L, HERC4, MAGI2,
MIXL1, CTRC, ZNF765, RNF125, ZNF808, TPH1, PCDHB1, TPTEP1, PKD1L2, HOMER2, CEP63, ANKRD20A3P, C2orf92, FAM221A, PXYLP1, SZT2, ASPA, ZFP14, CTD-2554C21.2, CFAP221, CSMD1, KCNB1, DENND1B, ZNF26, CMB9-22P13.1,
UNC80, RFTN1P1, ZNF234, RHOXF2B, KLHL33, DNAH7, ZNF880, ZNF702P, GRM6, TNRC6B, WBP2NL, KIF6, CDH26, UBTFL11, CTSC, GALR1, KIAA0513, ZNF542P, FRK, SCIN, MRI1, ZNF471, ZDHHC15, CDH12, AKR1B15,
ACTR3C, MDM4, TZMP1, GOLGA2P11, ZNF382, RFTN2, ZNF678, SCIMP, MARCKSL1P2, SDHAP1, CATSPER2, NFX1, TADA2A, FGF13, PPARGC1B, ZNF626, GFOD1, RELCH, NSUN4, HNRNPA1P54, CCDC30, ASB3, ACOT11, ASXL3, ZNF791,
EFCAB3, SUCLG2P4, PHACTR4, CCDC122, KLF8, TTC28, MITD1, ESR2, SMIM7, GOLGA8R, NEGR1, MTRFR, DOC2A, RP11-38O23.4, ZNF493, RPS6KA5, XYLB, P2RX4, GADL1, AP1M1, FAT3, SLC25A45, TERB1, LRCH3, ZFP30,
ZNF480, MCF2L2, POGLUT1, NAP1L6P, ZNF347, ZNF154, SGK3, TMEM105, CTD-2311M21.2, INSL6, KLRD1, SRGAP3, PGBD4, AL023806.1, KYNU, CNKSR3, WHAMMP3, FPGT-TNNI3K, USP8, IGF1, CRIPTO3, ZNF141, ZNF562, CIBAR1P2, PINLYP
